# NONHSAG050075

Organism: Homo sapiens
Source: miEAA, NPInter precursor

microRNAs (2):
- hsa-mir-107
- hsa-mir-6838
